Organism: Homo sapiens
Source: Harmonizome dataset WikiPathways Pathways 2024
Set type: pathway
Association: protein-pathway associations from curated pathways
Measurement: association by literature curation

Genes (17):
ALDH2, CYP2A6, ALDH1A1, ADH7, ADH4, CYP1A2, CYP1A1, CYP4A11, ADH1C, CYP3A4, ADH1B, ADH6, CYP2D6, LOC107987479, ADH1A, IFNAR2-IL10RB, CYP2E1

Gene list: Fatty acid omega oxidation
Link: https://www.wikipathways.org/pathways/WP206.html
